Organism: Rattus norvegicus
Source: Gene Ontology annotations
Aspect: biological process
Evidence codes: ISO sequence orthology; ISS sequence or structural similarity

Genes annotated directly (2):
- Myo1a (myosin IA): involved in, ISS; ISO
- Tpgs1 (tubulin polyglutamylase complex subunit 1): acts upstream of or within, ISO

Further genes annotated to more specific terms (130):
Actn4 Ap1g1 Ap1s2 Ap3b1 Ap3b2 Ap3d1 Ap3m1 Ap3m2 Ap3s1 Ap3s2 Arf1 Asip Bicdl2 Bloc1s1 Bloc1s2 Bloc1s3 Bloc1s4 Bloc1s5 Bloc1s6 Bsn Btbd8 Cadps Cadps2 Ccdc186 Cdh2
Cdk5 Cln3 Cltb Cops5 Ctbp1 Ctnnb1 Dctn1 Dctn2 Dnm1 Dnm2 Dnm3 Dpysl2 Dtnbp1 Dync1i1 ENSRNOG00000062839 F8a1 Fgfr2 Fnbp1l Fyco1 Gpr143 Hap1 Htt Ikbkg Itga4 Kif13a
Kif13b Kif1a Kif1b Kif1c Kif28 Kif5a Kif5b Kifc1 Kifc2 Limk2 Lin7a Lin7b Lin7c LOC134484027 Madd Map2k1 Mlph Mreg Mx1 Mx2 Mylk2 Myo1c Myo5a Myo7a Nde1
Ndel1 Nlgn1 Nrxn1 Opn3 Pafah1b1 Pclo Pik3cg Ppfia2 Prkcz Psen1 Rab11a Rab11b Rab17 Rab1a Rab27a Rab3a Rab7a Rasgrp1 Rims1 Scrib Snap25 Snapin Snca Spg11 Steap3
Stxbp1 Stxbp2 Stxbp3 Sybu Syn1 Syn2 Syn3 Syndig1 Synj1 Syt10 Syt11 Syt4 Syt6 Tanc2 Tcf7l2 Tesk1 Tmem230 Tor1a Trak2 Trim46 Tsg101 Unc13a Unc13b Unc13c Unc13d
Uso1 Vamp7 Vps33a Vps33b Wasl

GO term: vesicle localization
Any process in which a vesicle or vesicles are transported to, and/or maintained in, a specific location.
Identifier: GO:0051648
Synonyms: cytoplasmic vesicle localization; establishment and maintenance of vesicle localization; vesicle localisation
Parent terms: is a organelle localization
Child terms with annotated genes: secretory granule localization (27); establishment of vesicle localization (113); pigment granule localization (20); synaptic vesicle localization (60)
